Cervical Squamous Intraepithelial Neoplasia 1
Homo sapiens, DisGeNET, all sources

UMLS: C1527424
Class: Neoplastic Process

Score below 0.1, mostly text-mined (13):
CDKN2A, ENTPD1, KRT7, MICB, MMP1, MMP2, NT5E, SULT1A1, ST8SIA4, CFLAR, KLRK1, KLRC4-KLRK1, H3P10
